Glaucoma
Rattus norvegicus, miEAA, MNDR mature

microRNAs (9):
rno-let-7a-5p, rno-miR-106b-5p, rno-miR-16-5p, rno-miR-181c-5p, rno-miR-204-5p, rno-miR-25-3p, rno-miR-27a-3p, rno-miR-29b-3p, rno-miR-497-5p
